Gene list: BIOCARTA_HES_PATHWAY
Species: Homo sapiens
Database: MSigDB 2026.2.Hs, BioCarta pathways
Description: Segmentation Clock

Members (12):
DLL1, NOTCH1, NOTCH2, FZD1, DVL1, HEY2, WNT1, HNF1A, GSK3B, HES7, RBPJ, HES1
